Phenotype: absence of all nails
Species: Mus musculus
Database: Mouse Genome Informatics, Mammalian Phenotype annotations of single-gene genotypes
Description: absence of all of the horny plates covering the dorsal surface of the distal end of each terminal phalanx of the digits
Identifier: MP:0008494
Parent terms: is a abnormal nail morphology

Genes whose perturbation gives this phenotype (2):
- Rspo2 (R-spondin 2): Rspo2<ftls>/Rspo2<ftls> PMID:12782276; Rspo2<tm1Nuv>/Rspo2<tm1Nuv> PMID:17904116
- Lmx1b (LIM homeobox transcription factor 1 beta): Lmx1b<tm1Rjo>/Lmx1b<tm1Rjo> PMID:9590288
